Organism: Xenopus tropicalis
Source: Alliance of Genome Resources disease annotations
Evidence codes: IEA electronic annotation

Associated genes (1):
- vps11 (VPS11, CORVET/HOPS core subunit): implicated via orthology, IEA based on PEP5 (Sce), VPS11 (Hsa), vps11 (Dre)

Disease: hypomyelinating leukodystrophy 12
A hypomyelinating leukodystrophy characterized by autosomal recessive inheritance of severely delayed or even lack of psychomotor development that becomes apparent in the first months of life, acquired microcephaly and delayed myelination that has material basis in homozygous mutation in the VPS11 gene on chromosome 11q23.
Identifier: DOID:0060796
Synonyms: HLD12; neuroaxonal dystrophy, VPS11-related
Parent terms: is a autosomal recessive disease; is a hypomyelinating leukodystrophy
